Compound: GW0742X
Species: Homo sapiens
Database: DGIdb

Targets (7):
- KAT2A (lysine acetyltransferase 2A): DTC
- CYP3A4 (cytochrome P450 family 3 subfamily A member 4): DTC
- NFE2L2 (NFE2 like bZIP transcription factor 2): DTC
- VDR (vitamin D receptor): DTC
- PPARA (peroxisome proliferator activated receptor alpha): DTC
- PPARD (peroxisome proliferator activated receptor delta): agonist; DTC, GuideToPharmacology
- HPGD (15-hydroxyprostaglandin dehydrogenase): DTC
